# T99-Vena-Cava Female 8W

Organism: Rattus norvegicus
Source: Enrichr library MoTrPAC 2023
Set type: genes responding to endurance training in rat tissues
Resource: https://motrpac-data.org/

Down-regulated or lower (5):
AABR07016428.1, Krt6c, Nkx2-1, Sftpd, Smarcb1
